# TG(22:0/18:1(11Z)/20:5(5Z,8Z,11Z,14Z,17Z))

Organism: Homo sapiens
Source: Harmonizome dataset HMDB Metabolites of Enzymes
Set type: metabolite
Association: protein-metabolite associations by manual literature curation
Measurement: association by literature curation

Genes (34):
- APOA1 (apolipoprotein A1)
- APOA4 (apolipoprotein A4)
- APOA5 (apolipoprotein A5)
- APOB (apolipoprotein B)
- APOC3 (apolipoprotein C3)
- APOE (apolipoprotein E)
- CD36 (CD36 molecule (CD36 blood group))
- CEL (carboxyl ester lipase)
- CES1 (carboxylesterase 1)
- CETP (cholesteryl ester transfer protein)
- CPT1A (carnitine palmitoyltransferase 1A)
- CPT1B (carnitine palmitoyltransferase 1B)
- CPT2 (carnitine palmitoyltransferase 2)
- DGAT1 (diacylglycerol O-acyltransferase 1)
- DGAT2 (diacylglycerol O-acyltransferase 2)
- LIPA (lipase A, lysosomal acid type)
- LIPC (lipase C, hepatic type)
- LIPE (lipase E, hormone sensitive type)
- LIPF (lipase F, gastric type)
- LIPG (lipase G, endothelial type)
- LPL (lipoprotein lipase)
- MGLL (monoglyceride lipase)
- MOGAT1 (monoacylglycerol O-acyltransferase 1)
- MOGAT2 (monoacylglycerol O-acyltransferase 2)
- MOGAT3 (monoacylglycerol O-acyltransferase 3)
- MTTP (microsomal triglyceride transfer protein)
- P4HB (prolyl 4-hydroxylase subunit beta)
- PLB1 (phospholipase B1)
- PNLIP (pancreatic lipase)
- PNLIPRP1 (pancreatic lipase related protein 1)
- PNLIPRP2 (pancreatic lipase related protein 2 (gene/pseudogene))
- PNPLA3 (patatin like domain 3, 1-acylglycerol-3-phosphate O-acyltransferase)
- PNPLA4 (patatin like domain 4, phospholipase and triacylglycerol lipase)
- SLC27A1 (solute carrier family 27 member 1)

Link: http://www.hmdb.ca/metabolites/HMDB46502
